ZNF768 (zinc finger protein 768)
Homo sapiens, ChEA3 tissue library, adipose

Content: genes co-expressed with the factor in samples of this tissue

Co-expressed genes (300):
CPTP, MBD3, TRMT61A, STRN4, RFNG, SAMD1, CCDC106, TMUB1, TOLLIP, MRPL38, RBM42, UBXN6, IRF2BP1, LRP3, CDC34, ABHD17A, ZNF524, FBXW5, KIAA2013, LRFN4, PIGQ, SCAND1, MCRIP1, TSR3, DVL1,
FASTK, ZGPAT, TUSC1, MIIP, CTBP1, GET4, BTBD2, SIRT6, SSBP4, UBE2J2, POLRMT, ZNF787, ZNF358, GIPC1, PTDSS2, CSNK1G2, MAP3K10, NR1H2, ZNF579, ZFTRAF1, HMG20B, DDA1, GLI4, MLF2, STK11,
TMEM250, RABL6, IKBKG, PEX10, YIPF2, BSG, DPP7, GTPBP6, C8orf82, DOHH, MZT2B, CHMP1A, PIAS4, TMEM129, CACTIN, FBXL15, ZFPL1, SLC38A10, SLC75A1, MRPL28, PFKL, MRPL41, RAB40C, ATG4B, FAAP100,
SLC39A3, OGFR, COPE, AXIN1, FAM174C, BAD, SF3A2, GNA11, CDK2AP2, PUF60, CORO1B, ASPSCR1, GPAA1, ABCD1, FAM89B, MRPL4, CAVIN3, MRPS34, RALY, MACROD1, GRINA, SDHAF1, TP53I13, PPP1R16A, CHLSN,
NFKBIL1, SELENOO, ADCK5, ABHD16B, ADRM1, WIZ, SGTA, MIB2, SAC3D1, CRAT, MRPS26, SCRIB, PAXX, TSSC4, GAS2L1, C1orf159, MYPOP, MOSPD3, NELFB, SLC2A4RG, RP4-583P15.15, TMEM115, PWWP2B, E4F1, AKT1S1,
SIX5, BBLN, TRIR, LRRC47, CEP170B, IDUA, TAF6L, ARL2, MRM1, SSNA1, TSPO, BORCS6, PIN1, AKT1, MAP1LC3A, NT5C, NAGLU, TELO2, ATG4D, IMPDH1, AURKAIP1, TSC22D4, ARHGDIA, MTG2, TMEM259,
NDUFA11, ECI1, RNF208, OAZ1, POLR2L, RPS19BP1, ZDHHC8, NME3, LIME1, FMC1-LUC7L2, JOSD2, FPGS, POP7, C1orf35, CTU1, MRPL43, B3GAT3, RPUSD1, PANK4, FAM234A, TRMT2A, NELFA, PHPT1, ARSA, OXLD1,
UBALD1, CENPB, BCAT2, ZNHIT2, IRX2-DT, RAB11B, MPG, NR2F6, ANTKMT, SCYL1, RCC1L, NOSIP, ZNF865, AJM1, DNAJC30, EHD1, TMEM175, TRAPPC6A, MED26, LZTS2, RNH1, RHBDD3, SPSB2, MADCAM1, MLST8,
FAM50B, RTL8C, SLC33A2, TBL3, NUDT16L1, GPS1, IGSF8, MAP2K2, DUS1L, LYPLA2, THAP8, PHLDA3, TAB1, UCKL1, MRPL34, TMCO4, PARP10, ACD, TBCB, CLUH, GPR137, RBCK1, ENTPD6, ALKBH7, DMPK,
RHOD, LMF1, UBTD1, NAPA, CD320, TRABD, POLR2E, C16orf86, B4GALT2, ZBTB7B, DGCR2, ENTR1, CIAO3, ARFRP1, RHOT2, FAAP20, NDUFS8, SELENOM, INTS11, YJU2, WFS1, SLC25A11, CCDC22, MPST, CHMP6,
CDPF1, ZNF598, SLC25A6, NDUFV1, MXD4, ALG12, PPP1R37, MMP15, DECR2, SLX9, MAF1, CLCN7, WDR5, NECAB3, SPHK2, PRKAR1B, H2AJ, UBAC1, ZC3H3, SCAMP3, PAOX, SDF4, RANBP3, LRRC45, TMEM161A,
CCDC124, NDUFB7, FBXL12, METTL26, FDX2, ZNF628, CHCHD2, ABHD8, COMMD5, TSPAN4, EMD, ALDH16A1, LIN7B, H1-10, TOM1, KLHL22, MDH2, EEFSEC, LONP1, BOLA1, ZNF784, ARL8A, STUB1, NAA38, PLPP7
